Organism: Danio rerio
Source: ZFIN single-gene phenotypes, by affected structure or process
Aspect: biological process

Genes whose perturbation gives this phenotype (4):
- tdgf1 (teratocarcinoma-derived growth factor 1): (decreased process quality) tdgf1<tz257/tz257> ZDB-PUB-171117-8
- med15 (mediator complex subunit 15): (disrupted) AB + MO1-med15 ZDB-PUB-070122-23
- gdf3 (growth differentiation factor 3): (decreased process quality) gdf3<a165/+> (AB/TL) ZDB-PUB-171117-8; (decreased process quality) gdf3<a164/+> (AB/TL) ZDB-PUB-171117-8; (decreased process quality) gdf3<a165/a165> (AB/TL) ZDB-PUB-171117-8; 1 more
- mxtx2 (mix-type homeobox gene 2): (disrupted) ha01Tg + MO1-mxtx2 ZDB-PUB-071227-13

Further genes annotated to more specific terms (8):
apela, cdh1, def6a, ezrb, mapkap1, myo1b, pitx2, ppp1r12a

Phenotype: mesendoderm development
The process whose specific outcome is the progression of the mesendoderm over time, from its formation to the mature structure. In animal embryos, mesendoderm development gives rise to both mesoderm and endoderm tissues.
Identifier: GO:0048382
Parent terms: is a anatomical structure development; part of endoderm development; part of mesoderm development
Child terms with annotated genes: mesendoderm migration (9)
